Organism: Homo sapiens
Source: Harmonizome
Anatomical structure and cell type biomarker annotations from the HuBMAP ASCT+B tables

## Large intestine_CT1_skeletal muscle
Genes: DES

## Brain_CT2_Splat 357
Genes: EMX2, LEF1, TFAP2B

## Brain_CT2_Splat 399
Genes: MEIS2, RNF220, TFAP2B

## Brain_CT2_Amex 156
Genes: MOXD1, TACR3

## Brain_CT2_Exc L2 LAMP5 KCNG3
Genes: FAM163A, SAMD3

## Brain_CT2_Splat 384
Genes: CDH23, LMX1A, PITX2

## Brain_CT2_Astro L1-6 FGFR3 PLCG1
Genes: COL5A3

## Brain_CT2_MGE 256
Genes: ADAMTS17, MYBPC1, SHISA8

## Brain_CT2_MGE 258
Genes: PAWR, SST, WNT16

## Brain_CT2_Exc L5-6 FEZF2 SH2D1B
Genes: ADAMTSL1, MEIS2, NLGN4Y, PAPSS2

## Brain_CT2_Astro 56
Genes: GPC5, TNC

## Brain_CT2_Exc L3-5 RORB LAMA4
Genes: KCNH8, TYRP1

## Brain_CT2_Inh L3-5 VIP HS3ST3A1
Genes: ABI3BP, IQGAP2, SLC22A3

## Pulmonary vascular system_CT1_fibroblast of pulmonary artery
Genes: COL1A2, MMP2

## Brain_CT2_DLIT 149
Genes: TESPA1, THEMIS

## Prostate gland_CT2_capillary endothelial cell
Genes: CA4, GJA1, PECAM1

## Brain_CT2_Inh L6 SST TH
Genes: TH

## Kidney_CT1_Natural Killer Cell
Genes: GNLY, GZMA, NKG7, RUNX3

## Brain_CT2_Astro 53
Genes: COL5A3, GLI3

## Large intestine_CT1_CD4+ T cell
Genes: CD2, CD4, CD5, CD7

## Kidney_CT1_Peritubular Capillary Endothelial Cell
Genes: DNASE1L3, PECAM1, PLVAP, RAMP3

## Knee_CT2_Regulatory Chondrocyte 1
Genes: ANGPTL4, CHI3L1, CHI3L2

## Blood vasculature_CT1_cardiac endothelial cell
Genes: PECAM1

## Brain_CT2_Astro 61
Genes: AQP1, GFAP

## Brain_CT2_MGE 262
Genes: PIEZO2, SULF1

## Brain_CT2_Inh L1-6 VIP SLC7A6OS
Genes: CNR1, PBX3

## Brain_CT2_DG 199
Genes: POSTN

## Brain_CT2_MGE 246
Genes: MAF, SST

## Kidney_CT1_Connecting Tubule Intercalated Cell
Genes: ATP6V0D2, CA2, SLC8A1

## Lymph node_CT1_Memory CD8+ T cell
Genes: CD3D, CD4, CD8A, CXCR6, ITGA1


Collection: HuBMAP ASCT+B Annotations
